# Charcot-Marie-Tooth disease dominant intermediate B

Organism: Drosophila melanogaster
Source: Alliance of Genome Resources disease annotations
Evidence codes: IEA electronic annotation

A Charcot-Marie-Tooth disease intermediate type that has material basis in mutation in the gene encoding dynamin-2 (DNM2).

Associated genes (2):
- Drp1 (Dynamin related protein 1): implicated via orthology, IEA based on VPS1 (Sce)
- shi (shibire): implicated via orthology, IEA based on DNM2 (Hsa)

Identifier: DOID:0110197
Synonyms: Charcot-Marie-Tooth Neuropathy, Dominant Intermediate B; CMTDI1; CMTDIB; DI-CMTB; DNM2-related intermediate Charcot-Marie-Tooth neuropathy
Parent terms: is a Charcot-Marie-Tooth disease intermediate type; is a autosomal dominant disease
